BIOCARTA_BARRESTIN_SRC_PATHWAY
Homo sapiens, MSigDB C2, Enrichment Map gene sets

Genes (14):
ADCY1, FGR, GNAS, GRK2, HRAS, KCNA1, KCNA2, KCNA3, MAP2K1, MAP2K2, MAPK1, MAPK3, PLCB1, RAF1
